GO term: nuclear chromosome
Species: Candidozyma auris
Database: Gene Ontology annotations
Description: A chromosome that encodes the nuclear genome and is found in the nucleus of a eukaryotic cell during the cell cycle phases when the nucleus is intact.
Identifier: GO:0000228
Parent terms: is a chromosome; part of nuclear lumen
Child terms with annotated genes: condensed nuclear chromosome (3); Swr1 complex (2); nuclear origin of replication recognition complex (2); nucleolar chromatin (1); Ino80 complex (2); Slx1-Slx4 complex (1); nuclear replication fork (7); Rpd3L-Expanded complex (4)
Aspect: cellular component
Evidence codes: IEA electronic annotation

Genes annotated directly: located in, IEA (9):
- B9J08_004234
- CJI97_004299
- B9J08_000628
- MEC1 (protein kinase MEC1)
- HRR25 (serine/threonine protein kinase HRR25)
- CJI97_001358
- B9J08_001130
- B9J08_005517
- CJI97_005599

Further genes annotated to more specific terms (21):
B9J08_001149, B9J08_001675, B9J08_001960, B9J08_002539, B9J08_002850, B9J08_003255, B9J08_003467, B9J08_003996, B9J08_004301, B9J08_004578, B9J08_004693, B9J08_004747, B9J08_005241, B9J08_005259, B9J08_005271, B9J08_005401, CJI97_000412, CJI97_002214, CJI97_002343, CJI97_003175, CJI97_005437
